# Hyperplasia of the Leydig cells

Organism: Homo sapiens
Source: Human Phenotype Ontology gene annotations

Hypertrophy or overdevelopment of the interstitial (Leydig) cells of the testis. These cells produce testosterone.

Genes with this phenotype in their diseases (2):
- GNAS (GNAS complex locus): McCune-Albright syndrome (ORPHA:562, occasional)
- FSHB (follicle stimulating hormone subunit beta): Isolated follicle stimulating hormone deficiency (ORPHA:52901, frequent)

Identifier: HP:0010791
Parent terms: is a Abnormality of the Leydig cells
